Organism: Homo sapiens
Source: DisGeNET, curated associations
Class: Disease or Syndrome

Associated genes (5):
- RYR2 (ryanodine receptor 2): score 0.32; CTD; 2 papers
- CALM1 (calmodulin 1): score 0.30; CTD; 0 papers
- CASQ2 (calsequestrin 2): score 0.30; CTD; 1 papers
- GNAI2 (G protein subunit alpha i2): score 0.30; CTD; 0 papers
- TECRL (trans-2,3-enoyl-CoA reductase like): score 0.30; CTD; 0 papers

Disease: Familial ventricular tachycardia
UMLS: C0340485
